Organism: Rattus norvegicus
Source: miEAA, miRWalk GO mature

microRNAs (2):
- rno-miR-494-3p
- rno-miR-290

microRNA set: GO0060041 retina development in camera type eye
